Organism: Homo sapiens
Source: DisGeNET, all sources
Class: Mental or Behavioral Dysfunction

Score below 0.1, mostly text-mined (33):
- BDNF (brain derived neurotrophic factor)
- SLC6A4 (solute carrier family 6 member 4)
- CREB1 (cAMP responsive element binding protein 1)
- FLT4 (fms related receptor tyrosine kinase 4)
- PKD2L1 (polycystin 2 like 1, transient receptor potential cation channel)
- COMT (catechol-O-methyltransferase)
- CRYGD (crystallin gamma D)
- DRD2 (dopamine receptor D2)
- ELK3 (ETS transcription factor ELK3)
- FKBP5 (FKBP prolyl isomerase 5)
- FUT3 (fucosyltransferase 3 (Lewis blood group))
- IDS (iduronate 2-sulfatase)
- IL1B (interleukin 1 beta)
- IL6 (interleukin 6)
- KCNJ6 (potassium inwardly rectifying channel subfamily J member 6)
- LEP (leptin)
- LPP (LIM domain containing preferred translocation partner in lipoma)
- MTHFR (methylenetetrahydrofolate reductase)
- PPP1R3C (protein phosphatase 1 regulatory subunit 3C)
- TAT (tyrosine aminotransferase)
- BCAR1 (BCAR1 scaffold protein, Cas family member)
- CIB1 (calcium and integrin binding 1)
- MTHFD1L (methylenetetrahydrofolate dehydrogenase (NADP+ dependent) 1 like)
- REM1 (RRAD and GEM like GTPase 1)
- SETD5 (SET domain containing 5)
- PPP1R3B (protein phosphatase 1 regulatory subunit 3B)
- EBPL (EBP like)
- ABHD14B (abhydrolase domain containing 14B)
- KCTD12 (potassium channel tetramerization domain containing 12)
- CACNA1G-AS1 (CACNA1G antisense RNA 1)
- MIR383 (microRNA 383)
- MIR620 (microRNA 620)
- MIR1270 (microRNA 1270)

Disease: Rumination Disorders
UMLS: C0154575
